superpathway phosphatidate biosynthesis (yeast)
Saccharomyces cerevisiae, YeastCyc, ConsensusPathDB

Genes (10):
- AYR1 (acylglycerone-phosphate reductase)
- SLC1 (1-acylglycerol-3-phosphate O-acyltransferase SLC1)
- LOA1 (lysophosphatidic acid acyltransferase LOA1)
- GPD1 (glycerol-3-phosphate dehydrogenase (NAD(+)) GPD1)
- TGL5 (triacylglycerol lipase)
- SCT1 (bifunctional glycerol-3-phosphate/glycerone-phosphate O-acyltransferase SCT1)
- ALE1 (lysophospholipid acyltransferase)
- GPT2 (bifunctional glycerol-3-phosphate/glycerone-phosphate O-acyltransferase GPT2)
- GPD2 (glycerol-3-phosphate dehydrogenase (NAD(+)) GPD2)
- TGL4 (triacylglycerol lipase)
